# THAP12 (THAP domain containing 12)

Organism: Homo sapiens
Source: ChEA3 tissue library, urinary
Content: genes co-expressed with the factor in samples of this tissue

Co-expressed genes (300):
SOCS4, SMAD5, SMIM13, CCDC117, SUV39H2, ARL5B, GXYLT1, CNOT6, NUP50, DCP2, RBM12, GTF3C4, ZNF614, SLC35B4, FEM1B, TMEM170B, FAM217B, CCNT1, CHML, PHF6, ZNF724, RBAK, RAD1, JADE3, USP1,
CTC-455F18.3, NRAS, PANK3, G3BP1, LSM11, GRPEL2, RBMXP2, MTX3, LIN28B, RRP15, ASB7, FBXO28, SIKE1, DCLRE1A, KRR1, HNRNPA1P32, ARHGAP19, ZBTB33, RLIM, ZNF473, MRPS30, ABHD13, CCSAP, CCDC28A-AS1, TWF1P1,
FIGNL1, ZNF770, KCTD20, RP11-420K14.1, PTPN11, CCP110, VIRMA, NOL11, ALKBH8, GPR180, RPL21P110, ZBTB34, E2F6P3, VTA1, RP11-317N8.4, SRRD, MSH6, EXOC5, ZMYM1, RPL7AP71, SMIM17, BMI1, CTDSPL2, ZFP1, MIS12,
DDIAS, ZNF317, HS2ST1, CTC-308K20.3, RAP2A, EIF3LP1, BICD1P1, WDCP, ZBTB26, XRCC6P3, DIS3, FBXO45, RBM27, TRMT5, PYGO1, RP11-15H20.2, VMA21, CCNJ, MSANTD4, RP11-15P13.1, C18orf54, RPS7P12, UBTD2, CTD-2290P7.1, ZNF24,
ZNF146, OR7E163P, LRRC58, ZNF138, NUDT21, ZBTB10, PRPF38AP2, KB-67B5.12, RP11-160C18.5, RP11-598P20.3, QRSL1P2, RP11-507K13.4, CNOT7, ZNF260, SRP68P2, PPP1CC, ZBED8L, WBP1LP8, LPAR4, BEND4, RP11-540B6.2, RP11-566F5.2, RP11-124D9.1, AC019129.1, ZNF680P1,
AC136352.2, RP1-212G6.4, CTC-535M15.1, DESI2, RPL7P21, RP11-436P7.2, FANCD2P2, FAM168B, PRPS1L1, CTD-2319I12.3, POTEA, TERF1P5, TMEM14DP, YME1L1P1, SPAST, PM20D2, RPL37AP1, RPS2P35, RP13-228J13.6, CDC23, RBBP4, RP11-478B9.3, WDR82, RP11-170L3.5, CTC-303L1.1,
RP11-757H14.2, MATR3, SLC25A38P1, TEX15, TMPO, GMPS, ACTL7A, FGFR3P6, NUP58, PPP4R2, CH507-210P18.3, TGDS, RPL27AP8, ALG10B, ZNF678, ZNF92, POLR1B, RP11-157D18.2, RPL15P3, TRIM36, CTD-2272G21.2, CNIH1, GPR63, H3P44, CPSF2,
RP11-351I21.7, FAM199X, HNRNPA1P12, CRKL, TFAM, PAFAH1B2, RPSAP65, GTF2H3, ZNF391, CHEK1, H2AZ2, CYP51A1P2, RPL5P20, ZNF734P, HBS1L, SIX4, EXO1, PIP5K1P2, RP11-249L21.4, CTC-463N11.1, NDC1, SYNCRIP, SLC25A5P3, DEPDC1, VKORC1L1,
HNRNPABP1, RAD21, ZNF304, NKRF, ZNF519P3, AC092664.1, QSER1, PRPF38A, KRT18P65, BORA, SPCS2P3, AIRIM, IREB2, UTP23, ANKRD49, THAP12P8, RMND5A, STAG2, RPF2, COIL, GS1-259H13.7, DTD2, RPL9P28, RP11-565J7.1, GINS1,
RP11-395C3.1, PLK4, PURB, RNF138, DCK, LATS1, SALL1P1, NEDD1, NKAPD1, CEP57L1, HNRNPR, RPL7P24, RPS15AP36, CGGBP1, XPO1, RP11-332G1.1, HSDL1, NOP56, MTNAP1, ZNF850, SF3B3, ASNSD1, AC002519.6, CEP97, ACVR2B,
MBLAC2, HNRNPLP1, ZBTB39, ZBTB24, RCN2, RPS4XP1, RIOK2, DCAF13P3, ZNF507, DDX20, RP11-182N22.7, ZBED4, ERI1, OSTCP2, FBXO5, ZNF286A, FAM231B, MAK16, RPL14P1, GOPC, RPL12P4, RPL7L1, THAP5, ZZZ3, PCMTD1P2,
SERBP1, PDZD8, SMG8, METTL2A, VDAC1P1, WDR76, NANP, ABCE1, CHCHD2P9, HNRNPA1P65, XPOT, ZPR1, CKAP2, IFT56, SENP1, CCDC15, RP11-300D11.3, UTP15, PIGW, CSTF1, RPRD1A, DENR, RPL5P9, EEF1A1P19, NUP160
